# BRSK1 (BR serine/threonine kinase 1)

Organism: Homo sapiens
Source: KEA3, HIPPIE library
Content: binding partners from HIPPIE

Interacting proteins (8):
- BRCA1 (BRCA1 DNA repair associated)
- CDC25B (cell division cycle 25B)
- CDC25C (cell division cycle 25C)
- HSD17B7 (hydroxysteroid 17-beta dehydrogenase 7)
- PAK1 (p21 (RAC1) activated kinase 1)
- PKM (pyruvate kinase M1/2)
- PRKAA1 (protein kinase AMP-activated catalytic subunit alpha 1)
- WEE1 (WEE1 G2 checkpoint kinase)
